Organism: Homo sapiens
Source: miEAA, NPInter mature

microRNAs (13):
- hsa-miR-106a-3p
- hsa-miR-186-3p
- hsa-miR-205-5p
- hsa-miR-215-5p
- hsa-miR-520f-3p
- hsa-miR-495-3p
- hsa-miR-1197
- hsa-miR-192-3p
- hsa-miR-5688
- hsa-miR-142-3p
- hsa-miR-6835-3p
- hsa-miR-5590-3p
- hsa-miR-1306-3p

microRNA set: MIR4500HG
